# inviable after spore germination, without cell division, cell cycle arrest

Organism: Schizosaccharomyces pombe
Source: PomBase single-locus phenotype annotations

A phenotype in which a spore germinates to produce a cell that enters the cell cycle but then undergoes cell cycle arrest, and eventually dies without completing cell division.

Genes whose perturbation gives this phenotype (2):
- cut9 (anaphase-promoting complex TPR lobe subcomplex subunit Cut9/Apc6): cut9delta (deletion, microscopy) PMID:7798319
- spp2 (DNA primase large subunit Spp2): spp2delta (deletion, Flow cytometry data) PMID:11027257

Further genes annotated to more specific terms (18):
- mcm5 (MCM DNA helicase complex subunit Mcm5)
- pol1 (DNA-directed DNA polymerase alpha catalytic subunit POL1)
- cdc18 (MCM loader)
- cut2 (securin cut2)
- cdc13 (G2/M B-type cyclin Cdc13)
- gle1 (nucleoporin Gle1)
- cdc23 (MCM-associated protein Mcm10)
- mcm4 (MCM DNA helicase complex subunit Mcm4)
- pcn1 (DNA polymerase delta processivity factor)
- orc5 (origin recognition complex subunit Orc5)
- noc3 (Noc2p-Noc3p complex subunit Noc3)
- smc5 (Smc5-6 complex SMC P-loop ATPase subunit Smc5)
- mcm3 (MCM DNA helicase complex subunit Mcm3)
- cdc20 (DNA polymerase epsilon catalytic subunit Cdc20)
- cdc48 (AAA family ATPase CDC48)
- dna2 (DNA replication endonuclease-helicase Dna2)
- mcm2 (MCM DNA helicase complex subunit Mcm2)
- mcm6 (MCM DNA helicase complex subunit Mcm6)

Identifier: FYPO:0001924
Synonyms: inviable following spore germination, without cell division, cell cycle arrest; inviable germinated spore, without cell division, cell cycle arrest; lethal after spore germination, without cell division, cell cycle arrest
Parent terms: is a abnormally arrested mitotic cell cycle progression; is a inviable after spore germination, without cell division
Child terms with annotated genes: inviable after spore germination, without cell division, cell cycle arrest with replicated DNA (6); inviable after spore germination, without cell division, cell cycle arrest, elongated cell (5); inviable after spore germination, single or double cell division, arrest with single nucleus (5); inviable after spore germination, without cell division, cell cycle arrest with unreplicated DNA (2)
